Organism: Saccharomyces cerevisiae S288C
Source: Gene Ontology annotations
Aspect: cellular component
Evidence codes: IDA direct assay; IMP mutant phenotype

Genes annotated directly (15):
- FMP27 (Fmp27p): is active in, IDA PMID:35015055; IDA PMID:37366411
- LAM6 (Lam6p): located in, IDA PMID:25987606; IDA PMID:26001273; IDA PMID:26119743
- MDM12 (ERMES complex subunit MDM12): is active in, IDA PMID:37366411
- HOB2 (Hob2p): is active in, IDA PMID:35015055
- MDM34 (ERMES complex subunit MDM34): is active in, IDA PMID:37366411
- LAM5 (Lam5p): located in, IDA PMID:26001273
- MLG1 (putative acyltransferase): is active in, IDA PMID:38297966
- ALE1 (lysophospholipid acyltransferase): is active in, IDA PMID:17652094 | located in, IDA PMID:38297966
- CSF1 (Csf1p): is active in, IDA PMID:35015055
- MDM36 (Mdm36p): located in, IDA PMID:23341591
- GEM1 (ERMES complex Ca(2+)-binding regulatory GTPase GEM1): is active in, IDA PMID:37366411
- NUM1 (Num1p): is active in, IDA PMID:37366411 | located in, IDA PMID:23341591
- TOM70 (protein channel TOM70): is active in, IDA PMID:37366411
- SAR1 (Arf family GTPase SAR1): is active in, IMP PMID:27101143 | located in, IDA PMID:27101143
- MMM1 (ERMES complex subunit MMM1): is active in, IDA PMID:37366411

Complexes and other annotated entities (2):
- ERMES complex: is active in, IDA PMID:39878621
- MECA complex: located in, IDA PMID:23341591

Further genes annotated to more specific terms (1):
MDM10

GO term: mitochondria-associated endoplasmic reticulum membrane contact site
A zone of apposition between endoplasmic-reticulum and mitochondrial membranes, structured by bridging complexes. These contact sites are thought to facilitate inter-organelle calcium and phospholipid exchange.
Identifier: GO:0044233
Synonyms: endoplasmic reticulum-mitochondrion membrane contact site; ER-mitochondrion membrane contact site; mitochondria-associated ER membrane; mitochondria-associated membrane; mitochondria-endoplasmic reticulum (ER) contact
Parent terms: is a organelle membrane contact site
Child terms with annotated genes: ERMES complex (5)
